Organism: Mus musculus
Source: miEAA, miRWalk Organs mature

microRNAs (1):
mmu-miR-15a-5p

microRNA set: Ear Inner
